Organism: Bos taurus
Source: Gene Ontology annotations
Aspect: cellular component
Evidence codes: IBA biological aspect of ancestor; IEA electronic annotation; ISS sequence or structural similarity

Genes annotated directly (6):
- GTF2A1: part of, IEA
- POLR2M (RNA polymerase II subunit M): part of, ISS; IEA
- RECQL5 (RecQ like helicase 5): part of, IEA
- RPAP2 (RNA polymerase II associated protein 2): part of, ISS
- RPRD1A (regulation of nuclear pre-mRNA domain containing 1A): part of, ISS; IEA
- RPRD1B (regulation of nuclear pre-mRNA domain containing 1B): part of, IEA

Genes annotated directly: part of, IBA (4):
BRF2, GTF2B, ERCC3, BRF1

GO term: transcription preinitiation complex
A protein-DNA complex composed of proteins binding promoter DNA to form the transcriptional preinitiation complex (PIC), the formation of which is a prerequisite for transcription.
Identifier: GO:0097550
Synonyms: DNA-templated transcriptional preinitiation complex; transcriptional pre-initiation complex; transcriptional preinitiation complex
Parent terms: is a protein-DNA complex
